Organism: Rattus norvegicus
Source: Rat Genome Database, Mammalian Phenotype annotations

Genes whose perturbation gives this phenotype (1):
- C3 (complement C3): PMID:30256128

Phenotype: decreased urine dopamine level
a reduced amount of dopamine in the urine compared to the normal state
Identifier: MP:0030769
Synonyms: reduced urine dopamine level
Parent terms: is a decreased dopamine level; is a decreased urine catecholamine level
